# developmental and epileptic encephalopathy 67

Organism: Rattus norvegicus
Source: Alliance of Genome Resources disease annotations
Evidence codes: IEA electronic annotation

A developmental and epileptic encephalopathy characterized by onset in the first months of lifes of seizures, global developmental delay with impaired motor and intellectual development, poor or absent speech, movement disorders, and stereotypic or autistic behavior that has material basis in heterozygous mutation in the CUX2 gene on chromosome 12q24.11-q24.12.

Associated genes (1):
- Cux2 (cut-like homeobox 2): implicated via orthology, IEA based on CUX2 (Hsa)

Identifier: DOID:0112203
Synonyms: CUX2-related condition; DEE67; early infantile epileptic encephalopathy 67; EIEE67
Parent terms: is a early infantile epileptic encephalopathy; is a autosomal dominant disease; is a developmental and epileptic encephalopathy
